Organism: Homo sapiens
Source: GenCC gene-disease validity submissions

Genes (1):
- USP27X (ubiquitin specific peptidase 27 X-linked): strong (x-linked, Ambry Genetics); strong (x-linked, Labcorp Genetics (formerly Invitae)) PMID:25644381 PMID:31316545; strong (x-linked, G2P) PMID:25644381; strong (x-linked, PanelApp Australia) PMID:25644381 PMID:38182161

Disease: intellectual developmental disorder, X-linked 105
Identifier: MONDO:0010510
